Organism: Homo sapiens
Source: Harmonizome dataset GeneSigDB Published Gene Signatures
Set type: PubMedID
Association: gene-PubMedID associations by PubMedID of publication reporting gene signature
Measurement: association by data aggregation

Genes (18):
- AKR1C1 (aldo-keto reductase family 1 member C1)
- AKR1C2 (aldo-keto reductase family 1 member C2)
- BAX (BCL2 associated X, apoptosis regulator)
- BCL2L11 (BCL2 like 11)
- CDKN1A (cyclin dependent kinase inhibitor 1A)
- CYP1A1 (cytochrome P450 family 1 subfamily A member 1)
- CYP1B1 (cytochrome P450 family 1 subfamily B member 1)
- CYP2B6 (cytochrome P450 family 2 subfamily B member 6)
- DDB2 (damage specific DNA binding protein 2)
- EPHX1 (epoxide hydrolase 1)
- GADD45A (growth arrest and DNA damage inducible alpha)
- GPX2 (glutathione peroxidase 2)
- NQO1 (NAD(P)H quinone dehydrogenase 1)
- OSGIN1 (oxidative stress induced growth inhibitor 1)
- PPARG (peroxisome proliferator activated receptor gamma)
- TNFRSF1A (TNF receptor superfamily member 1A)
- TSKU (tsukushi, small leucine rich proteoglycan)
- UGT1A1 (UDP glucuronosyltransferase family 1 member A1)

Gene set: 15735009-Table1
Study: PMID:15735009
Link: http://genesigdb.org/genesigdb/signaturedetail.jsp?signatureId=15735009-Table1
